Organism: Homo sapiens
Source: Harmonizome dataset PFOCR Pathway Figure Associations 2023
Set type: pathway

Genes (19):
HDAC3, HDAC2, GSK3B, CDH1, E2F1, GBX2, SIAH1, ZEB2, KLF4, FOXC1, APC, AKT1, TNIK, HDAC6, VENTX, HDAC1, STAT3, EGFR, ZEB1

Gene set: PMC2955614__F5
Novel molecular regulation of Wnt/Beta-catenin pathway (Pathway Figure Optical Character Recognition, )
Study: PMC2955614
Link: https://pfocr.wikipathways.org/figures/PMC2955614__F5.html
